Organism: Homo sapiens
Source: Enrichr library DisGeNET
Set type: genes associated with a disease
Resource: https://www.disgenet.org

Genes (18):
PSAP, SEPSECS, CYP27A1, LYRM7, SUMF1, HIKESHI, DDHD2, AP4B1, AMPD2, TREX1, LAMA1, FA2H, TBCK, ISCA2, LARGE1, TSEN54, AP5Z1, SPG11

Gene set: Abnormality of the periventricular white matter
